Organism: Drosophila melanogaster
Source: Alliance of Genome Resources disease annotations
Evidence codes: IEA electronic annotation

Associated genes (1):
- kl-2 (male fertility factor kl2): implicated via orthology, IEA based on DNAH2 (Hsa)

Disease: spermatogenic failure 45
A spermatogenic failure characterized by male infertility due to severe teratozoospermia with multiple morphologic abnormalities of the flagella and disruption of the axonemal complex and mitochondrial sheath that has material basis in homozygous or compound heterozygous mutation in the DNAH2 gene on chromosome 17p13.1.
Identifier: DOID:0112163
Synonyms: DNAH2-RELATED CONDITION; SPGF45
Parent terms: is a autosomal recessive disease; is a spermatogenic failure
